positive regulation of receptor internalization
Macaca mulatta, Gene Ontology annotations

Any process that activates or increases the frequency, rate or extent of receptor internalization.

Identifier: GO:0002092
Synonyms: up regulation of receptor internalization; up-regulation of receptor internalization; upregulation of receptor internalization
Parent terms: is a regulation of receptor internalization; is a positive regulation of receptor-mediated endocytosis
Regulates: positively regulates receptor internalization
Child terms with annotated genes: positive regulation of G protein-coupled receptor internalization (1)
Aspect: biological process
Evidence codes: IBA biological aspect of ancestor; IEA electronic annotation; ISS sequence or structural similarity

Genes annotated directly (3):
- AHI1 (Abelson helper integration site 1): involved in, ISS
- PICK1 (protein interacting with PRKCA 1): involved in, IBA
- MAGI2 (membrane associated guanylate kinase, WW and PDZ domain containing 2): involved in, IEA; ISS

Genes annotated directly: involved in, IEA (18):
ANGPT1, ARRB1, ARRB2, ATAD1, CD63, EGF, FMR1, GREM1, INSR, NTF3, PCSK9, PLCG2, SELE, SFRP4, SYK, TBC1D5, VEGFA, WNT3A

Further genes annotated to more specific terms (1):
- APLNR (apelin receptor)
